Structure: MSpppaaa
Species: Caenorhabditis elegans
Database: Alliance of Genome Resources curated wild-type expression
Description: embryonic cell
Identifier: WBbt:0005951
Parent terms: is a apoptotic cell; is a embryonic cell

Genes expressed here (3):
- egl-18 (Putative transcription factor egl-18): (Nematoda Life Stage, in situ reporter) PMID:11532911
- elt-6 (Transcription factor elt-6): (Nematoda Life Stage, in situ reporter) PMID:11532911
- emb-9 (Collagen alpha-1(IV) chain): (Nematoda Life Stage, immunohistochemistry) PMID:9166416
